Gene set: MP_ABNORMAL_URINE_HORMONE_LEVEL
Species: Mus musculus
Database: MSigDB 2026.2.Mm, Mammalian Phenotype Ontology
Description: any change in the urine amount of any of the chemical substances that have specific regulatory effects on the activity of a certain organ or organs
Exact source: MP:0011538

Members (5):
Pde8b, Agt, Sirt1, Cyp11b1, Ace
